Curated gene-disease associations, Comparative Toxicogenomics Database
Organism: Homo sapiens

CILIARY DYSKINESIA, PRIMARY, 25: DNAAF4 (OMIM 615482)
CILIARY DYSKINESIA, PRIMARY, 26: CFAP298 (OMIM 615500)
CILIARY DYSKINESIA, PRIMARY, 27: DRC2 (OMIM 615504)
CILIARY DYSKINESIA, PRIMARY, 28: SPAG1 (OMIM 615505)
CILIARY DYSKINESIA, PRIMARY, 29: CCNO (OMIM 615872)
CILIARY DYSKINESIA, PRIMARY, 30: ODAD3 (OMIM 616037)
CILIARY DYSKINESIA, PRIMARY, 32: RSPH3 (OMIM 616481)
CILIARY DYSKINESIA, PRIMARY, 33: DRC4 (OMIM 616726)
CILIARY DYSKINESIA, PRIMARY, 34: DNAJB13 (OMIM 617091)
CILIARY DYSKINESIA, PRIMARY, 35: ODAD4 (OMIM 617092)
CILIARY DYSKINESIA, PRIMARY, 36, X-LINKED: DNAAF6 (OMIM 300991)
CK SYNDROME: NSDHL (OMIM 300831)
CLEFT PALATE, PSYCHOMOTOR RETARDATION, AND DISTINCTIVE FACIAL FEATURES: KDM1A (OMIM 616728)
COACH syndrome: TMEM67 (OMIM 216360)
CODAS syndrome: LONP1 (OMIM 600373)
COENZYME Q10 DEFICIENCY, PRIMARY, 1: APTX (OMIM 607426); COQ2 (OMIM 607426); COQ8A (PMID 18319072)
COENZYME Q10 DEFICIENCY, PRIMARY, 2: PDSS1 (OMIM 614651)
COENZYME Q10 DEFICIENCY, PRIMARY, 3: PDSS2 (OMIM 614652)
COENZYME Q10 DEFICIENCY, PRIMARY, 4: COQ8A (OMIM 612016)
COENZYME Q10 DEFICIENCY, PRIMARY, 5: COQ9 (OMIM 614654)
COENZYME Q10 DEFICIENCY, PRIMARY, 6: COQ6 (OMIM 614650)
COENZYME Q10 DEFICIENCY, PRIMARY, 7: COQ4 (OMIM 616276)
COENZYME Q10 DEFICIENCY, PRIMARY, 8: COQ7 (OMIM 616733)
COGNITIVE IMPAIRMENT WITH OR WITHOUT CEREBELLAR ATAXIA: SCN8A (OMIM 614306)
COLE DISEASE: ENPP1 (OMIM 615522)
COLOBOMA, OCULAR, WITH OR WITHOUT HEARING IMPAIRMENT, CLEFT LIP/PALATE, AND/OR IMPAIRED INTELLECTUAL DEVELOPMENT: YAP1 (OMIM 120433)
COLOBOMA, OSTEOPETROSIS, MICROPHTHALMIA, MACROCEPHALY, ALBINISM, AND DEAFNESS: MITF (OMIM 617306)
COLORBLINDNESS, PARTIAL, DEUTAN SERIES: OPN1MW (OMIM 303800)
COLORBLINDNESS, PARTIAL, PROTAN SERIES: OPN1LW (OMIM 303900)
COMBINED OXIDATIVE PHOSPHORYLATION DEFICIENCY 10: MTO1 (OMIM 614702)
COMBINED OXIDATIVE PHOSPHORYLATION DEFICIENCY 11: RMND1 (OMIM 614922)
COMBINED OXIDATIVE PHOSPHORYLATION DEFICIENCY 12: EARS2 (OMIM 614924)
COMBINED OXIDATIVE PHOSPHORYLATION DEFICIENCY 13: PNPT1 (OMIM 614932)
COMBINED OXIDATIVE PHOSPHORYLATION DEFICIENCY 14: FARS2 (OMIM 614946)
COMBINED OXIDATIVE PHOSPHORYLATION DEFICIENCY 15: MTFMT (OMIM 614947)
COMBINED OXIDATIVE PHOSPHORYLATION DEFICIENCY 16: MRPL44 (OMIM 615395)
COMBINED OXIDATIVE PHOSPHORYLATION DEFICIENCY 17: ELAC2 (OMIM 615440)
COMBINED OXIDATIVE PHOSPHORYLATION DEFICIENCY 18: SFXN4 (OMIM 615578)
COMBINED OXIDATIVE PHOSPHORYLATION DEFICIENCY 19: LYRM4 (OMIM 615595)
COMBINED OXIDATIVE PHOSPHORYLATION DEFICIENCY 20: VARS2 (OMIM 615917)
